microRNA set: POLR2A
Species: Homo sapiens
Database: miEAA, miRTarBase mature

microRNAs (16):
- hsa-miR-218-5p
- hsa-miR-320a-3p
- hsa-let-7b-5p
- hsa-miR-16-5p
- hsa-miR-10a-5p
- hsa-miR-484
- hsa-miR-454-3p
- hsa-miR-34a-5p
- hsa-miR-93-5p
- hsa-miR-744-5p
- hsa-miR-324-5p
- hsa-miR-652-3p
- hsa-miR-1260b
- hsa-miR-17-3p
- hsa-miR-10b-5p
- hsa-miR-615-3p
